microRNA set: protein heterooligomerization (GO:0051291)
Species: Mus musculus
Database: miEAA, GO Annotations indirect mature

microRNAs (19):
- mmu-let-7b-5p
- mmu-miR-17-5p
- mmu-miR-19b-3p
- mmu-miR-24-3p
- mmu-miR-26a-5p
- mmu-miR-301b-3p
- mmu-miR-30e-5p
- mmu-miR-324-3p
- mmu-miR-335-3p
- mmu-miR-344g-5p
- mmu-miR-34a-5p
- mmu-miR-34b-5p
- mmu-miR-467f
- mmu-miR-484
- mmu-miR-511-5p
- mmu-miR-541-5p
- mmu-miR-582-5p
- mmu-miR-669m-3p
- mmu-miR-7b-5p
